Organism: Caenorhabditis elegans
Source: Alliance of Genome Resources disease annotations
Evidence codes: IEA electronic annotation

Associated genes (3):
- lam-2 (Laminin-like protein lam-2): implicated via orthology, IEA based on LAMC3 (Hsa)
- hecw-1 (E3 ubiquitin-protein ligase hecw-1): implicated via orthology, IEA based on HECW2 (Hsa)
- egl-19 (Voltage-dependent L-type calcium channel subunit alpha): implicated via orthology, IEA based on CACNA1D (Hsa)

Further genes annotated to more specific terms (28):
adk-1, aps-1, chd-1, elt-1, F21D5.5, F26H9.5, glp-4, gon-2, gtl-1, gtl-2, irk-1, irk-2, irk-3, mdt-17, nmr-2, otub-2, phdh-1, piga-1, pign-1, pigq-1, pigt-1, rad-8, sax-3, slc-25A10, snf-11,
tbc-7, tbce-1, vab-15

Disease: visual epilepsy
Visual seizures mainly present as epileptic auras, but can be simple hallucinations related with an occipital origin, or complex hallucinations associated with more anterior regions of the brain. The appearance of lateralised visual phenomena suggests an origin located in the contralateral hemisphere.
Identifier: DOID:11832
Synonyms: childhood occipital visual epilepsy; COVE; Gastaut syndrome; idiopathic childhood occipital epilepsy, Gastaut type; late onset benign occipital epilepsy; Sensory Seizure
Parent terms: is a epilepsy; is a visual cortex disease; is a Neurologic Manifestations
Child terms with annotated genes: PHGDH deficiency (1); PSAT deficiency (1); hypoparathyroidism-retardation-dysmorphism syndrome (2); chromosome 15q13.3 microdeletion syndrome (4); myoclonic-atonic epilepsy (6); EAST syndrome (3); syndromic X-linked intellectual disability 5 (1); craniosynostosis 2 (1); autosomal dominant intellectual developmental disorder 6 (1); microcephaly, seizures, and developmental delay (1); multiple congenital anomalies-hypotonia-seizures syndrome (4); hypermethioninemia due to adenosine kinase deficiency (1); infantile cerebral and cerebellar atrophy with postnatal progressive microcephaly (1); optic atrophy 10 (1)
